Organism: Rattus norvegicus
Source: Rat Genome Database disease ontology annotations
Evidence codes: ISO sequence orthology

Genes annotated directly (1):
- Zmpste24 (zinc metallopeptidase STE24): ISO PMID:19014358

Further genes annotated to more specific terms (26):
- Fas (Fas cell surface death receptor)
- Tnf (tumor necrosis factor)
- Dock1 (dedicator of cyto-kinesis 1)
- Ankh (ANKH inorganic pyrophosphate transport regulator)
- Becn1 (beclin 1)
- Hif1a (hypoxia inducible factor 1 subunit alpha)
- Mtor (mechanistic target of rapamycin kinase)
- Grk5 (G protein-coupled receptor kinase 5)
- Rps6 (ribosomal protein S6)
- Dll4 (delta like canonical Notch ligand 4)
- Adamts5 (ADAM metallopeptidase with thrombospondin type 1 motif, 5)
- Gja1 (gap junction protein, alpha 1)
- Map1lc3a (microtubule-associated protein 1 light chain 3 alpha)
- Fcgr3a (Fc gamma receptor 3A)
- Atf6 (activating transcription factor 6)
- Gstm1 (glutathione S-transferase mu 1)
- Hspa5 (heat shock protein family A (Hsp70) member 5)
- Mtrr (5-methyltetrahydrofolate-homocysteine methyltransferase reductase)
- Map1lc3b (microtubule-associated protein 1 light chain 3 beta)
- Casp12 (caspase 12)
- Map4k3 (mitogen-activated protein kinase kinase kinase kinase 3)
- Comt (catechol-O-methyltransferase)
- Ddit3 (DNA-damage inducible transcript 3)
- Runx2 (RUNX family transcription factor 2)
- Eif2ak3 (eukaryotic translation initiation factor 2 alpha kinase 3)
- Ern1 (endoplasmic reticulum to nucleus signaling 1)

Disease: Craniomandibular Disorders
Diseases or disorders of the muscles of the head and neck, with special reference to the masticatory muscles. The most notable examples are TEMPOROMANDIBULAR JOINT DISORDERS and TEMPOROMANDIBULAR JOINT DYSFUNCTION SYNDROME.
Identifier: DOID:9006105
Synonyms: craniomandibular disease; craniomandibular diseases; craniomandibular disorder
Parent terms: is a muscular disease; is a Mandibular Diseases
Child terms with annotated genes: craniometaphyseal dysplasia (2); Temporomandibular Joint Disorders (24)
